# wing sclerite

Organism: Drosophila melanogaster
Source: FlyBase phenotype annotations (phenotypic class, or the anatomical structure affected)

Any sclerite (FBbt:00004475) that is part of some wing hinge (FBbt:00004731).

Genes whose perturbation gives this phenotype (5):
- hth (homothorax): hth<Meis1-P2> (somatic clone) PMID:10704395
- Sox15 (Sox box protein 15): Sox15<KG09145> PMID:19176582
- tsh (teashirt): tsh<ae-1> PMID:11681617
- Dr (Drop): Dr<Δ68> (somatic clone) PMID:16093324
- tup (tailup): tup<2> (ectopic, somatic clone) PMID:17409113

Further genes annotated to more specific terms (6):
- Ddc (Dopa decarboxylase)
- dsh (dishevelled)
- ds (dachsous)
- wg (wingless)
- Ras64B (Ras oncogene at 64B)
- sgg (shaggy)

Identifier: FBbt:00004732
Synonyms: wing plate
Parent terms: is a sclerite; part of wing hinge
Child terms with annotated genes: pleural wing sclerite (1); humeral sclerite (2); unnamed wing hinge sclerite (1); axillary sclerite (2); yellow club (2)
